GO term: FAD transmembrane transporter activity
Species: Dictyostelium discoideum
Database: Gene Ontology annotations
Description: Enables the directed movement of flavin-adenine dinucleotide (FAD) from one side of a membrane to the other. FAD forms the coenzyme of the prosthetic group of various flavoprotein oxidoreductase enzymes, in which it functions as an electron acceptor by being reversibly converted to its reduced form.
Identifier: GO:0015230
Synonyms: flavin adenine dinucleotide transmembrane transporter activity; flavin-adenine dinucleotide transmembrane transporter activity
Parent terms: is a nucleotide transmembrane transporter activity
Aspect: molecular function
Evidence codes: IBA biological aspect of ancestor

Genes annotated directly: enables, IBA (5):
- DDB_G0272636 (hypothetical protein)
- DDB_G0274069 (hypothetical protein)
- mcfI (mitochondrial substrate carrier family protein)
- mcfM (mitochondrial substrate carrier family protein)
- mcfQ (mitochondrial substrate carrier family protein)
